Organism: Canis lupus familiaris
Source: Gene Ontology annotations
Aspect: biological process
Evidence codes: IEA electronic annotation

Genes annotated directly (1):
- EPHX2 (epoxide hydrolase 2): involved in, IEA

GO term: stilbene catabolic process
The chemical reactions and pathways resulting in the breakdown of stilbenes, a class of polyketide compounds formed from cinnamic acid and three molecules of malonyl CoA.
Identifier: GO:0046272
Synonyms: stilbene breakdown; stilbene catabolism; stilbene degradation
Parent terms: is a benzene-containing compound metabolic process; is a olefinic compound catabolic process
